Oral lichen planus
Homo sapiens, Enrichr library Rare Diseases AutoRIF ARCHS4 Predictions

Set type: genes associated with a disease
Resource: https://amp.pharm.mssm.edu/geneshot/

Genes (200):
ABCD1 ACSL1 ADAM8 ADGRE2 ADORA2A AMPD3 AP5B1 APOBR AQP9 ARAP1 ARHGAP27 ARHGEF2 ARRB2 BCL3 C1QA C1QC C3AR1 C5AR1 CASP5 CCR1 CCR5 CCRL2 CD14 CD163 CD274
CD4 CD40 CD53 CD68 CEBPB CH507-9B2.1 CHMP4B CHST11 CREG1 CSF1R CSK CTSB CTSH CTSS CTSZ CXCL16 CYBA CYTH1 CYTH4 DHX58 DRAM1 EFHD2 EHBP1L1 EHD1 ELF4
ELL EMILIN2 FCER1G FCGRT FERMT3 FMNL1 FURIN GAK GBP2 GMIP GNAI2 GPR132 GPR84 GPSM3 GRAMD1A GRN HCK HCLS1 HELZ2 HLA-A HLA-B HLA-DRB1 HLA-E ICAM1 IER3
IFI30 IFIH1 IFNGR2 IL10RA IL15RA IL1RN IL27 IL4R IRAK2 IRF1 IRF5 IRF7 ITGAX LACTB LAMP1 LAP3 LAPTM5 LCP1 LCP2 LGALS9 LILRB1 LILRB2 LILRB3 LILRB4 LITAF
LYN MAN2B1 MAP2K3 MAPKAPK2 METRNL MGAT1 MMP19 MOB3C MSC MVP MX2 MYO1G MYO9B N4BP1 NCF1 NCF2 NFKB1 NFKB2 NFKBIE NINJ1 NIPAL4 NOD2 NPL OAS2 OASL
OGFR OSCAR PARP10 PARP12 PFKFB3 PIK3AP1 PIK3R5 PILRA PIM3 PLAUR PLEKHO1 PLEKHO2 PML PPP1R18 PRKCD PSAP PTAFR PTPN1 PTPN6 RAB35 RAB7B RAPGEF1 RASSF5 RELB RHOG
RNF19B RPS6KA1 SBNO2 SECTM1 SH3BP1 SIGLEC1 SIGLEC9 SIRPA SLAMF1 SLAMF7 SLC15A3 SLC2A6 SLC43A2 SOCS1 SOCS3 SOD2 SPHK1 SPI1 SQOR SRC STAT5A STAT6 STK40 STX11 STXBP2
TAP1 TCIRG1 TGFB1 THEMIS2 TICAM1 TLR2 TLR8 TMBIM1 TMEM127 TNF TNFAIP2 TNFAIP8 TNFRSF14 TNFRSF1B TNIP1 TOM1 TRAF1 TRIM25 TYMP TYROBP UNC93B1 VASP VAV1 ZC3H12A ZNFX1
